ZNF333 (zinc finger protein 333)
Homo sapiens, ChEA3 tissue library, liver

Content: genes co-expressed with the factor in samples of this tissue

Co-expressed genes (300):
TNFSF13B, GDPGP1, RP11-154D6.2, SCRG1, SLC25A48, CD3G, CDKL1, MYO3B, ZNF688, LLNLF-187D8.1, ZNF268, BCDIN3D, SHOX, DPP6, PCDHB1, CACNA1A, RP5-928E24.4, EYA1, RP11-113I24.1, TRIM72, CCR4, RNASEH2B, CSF2RA, CRB1, CNR2,
PARD6B, KIAA1210, MTHFD2P1, SYT14, ADRB1, GABBR2, SERAC1, PCNX2, RP5-994D16.11, RPGRIP1, MYOG, PPIL6, RP11-43P5.1, SLC26A4, RP11-93O17.2, DCLRE1C, PPM1N, GBP1P1, HMGN1P14, ZNF66, FAM110D, RPS2P45, IL5RA, CTD-2062F14.2, RP11-354K4.1,
LMO3, DAAM1, ALG14, CELF5, GPR85, DNAJB5P1, RP11-358L22.2, ZNF70, RAD52, UBTFL9, NEK8, DCUN1D3, GCM1, LRRC37A, ZNF284, TOX4, RSRC1, RP11-350G24.2, EFR3B, CPEB1, GPATCH2, RP11-820K3.2, SLC60A2P1, FAM76A, RPS3AP46,
RBFOX3, ZDHHC15, GRIA4, BROX, ZNF280B, ELAVL3, ZNF26, SENP2, RP11-503N18.5, FAM110B, RP11-112L18.1, BLTP3A, UBTFL11, OR7E148P, TIMM50, HTATSF1P1, SPATA17, RAB12, ZNF100, TRO, CHST5, SFI1, EMX2, CDC42SE1, SIX3,
PGBD4, SAG, SLU7, TRIML2, CEP83, SUZ12P1, KAT7, KCNMB1, TPTE2P2, ZNF527, OR7E55P, KLLN, USF1, RPL23A, CNKSR2, MSX1, TNFRSF13C, SLITRK2, RBM22P2, NOP58, RP11-701H24.9, RP11-451G4.2, C10orf67, RPL7AP64, AC003002.6,
FKBP9P1, CYCSP35, FGF8, WNT3, SCUBE1, CBLIF, AC091493.1, LYPD4, KXD1, CCNDBP1, RPL3, ZNF285, RP11-435I10.5, PIGX, FBXL17, RP11-111M22.2, ZNF546, AC083899.1, GJD2, PDGFA, RAD51C, U2AF1L4, RBM14-RBM4, ZNF320, MIR9-1HG,
NOP56, MAB21L1, TIAL1, ZNF652, RIPPLY3, RP11-537I16.2, MMACHC, RHD, CD47, MAGED4, RP4-569D19.5, RNASEH1, ARHGAP44, ZBTB8B, TBR1, C19orf44, TNIP3, KCNJ3, ZRSR2, HNRNPA1P54, GRM3, AC004386.4, ZNF414, SNHG33, RP11-540D14.8,
STAG2, KHDC1, HINT3, PHB2, CFAP157, TRIM13, CSKMT, KB-1980E6.2, CYP2T3P, CDC5L, NABP1, KB-1592A4.16, KCNJ13, NXPE1, PAX5, PIAS2, CACNA1D, ADCY9, STK31, SLITRK4, SPMIP8, MARVELD2, CH17-125A10.1, KLHL30, PAN3,
ANKRD13D, ERCC4, TDRD12, KIN, FABP2, AC009506.2, RP11-308D16.1, RP11-344N17.6, FGF18, PPIAL4G, DDX43P1, RP5-1106H14.1, SAMD13, ERHP1, RP11-346J10.3, RP11-584P21.4, PLAG1, RP11-451O18.1, C16orf54, RP11-473P24.2, RBMXL3, SNHG32, KCNA4, RPL34P18, PLCE1,
RP11-185O21.1, GDAP2, FAF2P1, ATP5PBP7, RP5-1121H13.1, MS4A2, RP11-552E4.3, TRIM41, RP11-146N23.1, SUMO2P6, RP11-420K10.1, SLC30A7, CTC1, C9orf78, MTCYBP15, AC104297.1, DR1, RP11-54I5.1, XKR4, CYB5D2, MAPK6P4, BTBD9, ZNF570, ZSWIM1, RAD54L2,
RP11-708H21.1, KB-1247B1.1, MIMS1, RANBP1, SENP5, RP11-455G16.1, SRGAP2B, AFG3L2P1, KRTAP5-4, TAF1D, WDR36, PDZD7, CEP152, AC008686.1, ZNF506, SYCP3, SCAND3, H3C9P, PLEKHA3, FSD2, ZNF578, DBX1, LNP1, ZNF397, AICDA,
NTNG1, ZNF778, UBAP2, HAUS5, UST, PSG2, FBXO48, PRSS55, GRAMD4P3, RP3-425C14.7, PXYLP1, INTS6, VRK3, DPPA4, CDKAL1, ASZ1, BTBD7P1, CDH7, B3GALT1, C12orf57, SLC38A6, ME2, RP11-612J15.3, ZNF566, RBMX
